# SEC22C

Organism: Homo sapiens
Source: Harmonizome dataset Pathway Commons Protein-Protein Interactions
Set type: interacting protein
Association: protein-protein associations from low-throughput or high-throughput protein-protein interaction data
Measurement: association by data aggregation

SEC22 vesicle trafficking protein homolog C (S. cerevisiae). This gene encodes a member of the SEC22 family of vesicle trafficking proteins. The encoded protein is localized to the endoplasmic reticulum and may play a role in the early stages of ER-Golgi protein trafficking. Alternatively spliced transcript variants encoding multiple isoforms have been observed for this gene. [provided by RefSeq, Jan 2011] (NCBI Entrez Gene Database, 9117)

Genes (2):
- NRF1 (nuclear respiratory factor 1)
- UBC (ubiquitin C)

Link: http://www.ncbi.nlm.nih.gov/gene/9117
